Gadd45a
Mus musculus, miEAA, miRTarBase mature

microRNAs (2):
mmu-miR-19b-3p mmu-miR-301b-3p
